Transcription factor: ZNF256 (zinc finger protein 256)
Species: Homo sapiens
Database: ChEA3 tissue library, liver
Content: genes co-expressed with the factor in samples of this tissue

Co-expressed genes (300):
ZNF416, ZNF17, ZNF134, ZSCAN12, MTF2, ZNF530, ZNF418, SMARCAL1, HFM1, ZNF543, GLMN, ZNF304, CCDC160, ELOCP19, CSNK2A1, DDX20, RP11-366M4.11, ZNF845, ZIK1, TMSB4XP1, GAPDHP52, GZF1, SNX16, RPL5P21, MCPH1,
ZNF551, SNX32, IQCB1, TAF5, ZNF14, STXBP5, ZNF468, FAR1, ZNF880, LL0XNC01-240C2.1, XRCC5, SYNDIG1, POLR2B, CCL1, RP4-706A16.3, MTMR8, ZNF671, ZNF211, RP11-392E22.3, SMARCA5, ZNF549, ARK2N, NEDD1, SMARCAD1, C10orf88,
ZNF776, RPL7AP10, SP3, ZNF816, TMSB15B, SLC37A3, ATF4, SPIN4, SF3B1, U51561.1, RP11-673E1.3, ZNF197, UBE2V1P11, TRPV5, ZNF28, WRN, STAM, ZNF286A, HSF2, CTD-2331H12.5, AC006195.2, AC009474.2, DMRTC1, PRSS44P, TMF1,
ZNF772, CRNKL1, PPP1R2P6, SPTLC1, TPT1P6, GGTLC1, OR4F8P, RP11-746M1.8, DARS1, AC108448.2, ZNF548, RP11-63K6.4, HNRNPA1P63, ARL4A, ZBED4, ZUP1, SYCP2L, ACTR8, NANP, RPL39P34, ZNF227, WDR48, RNF144A, EIF4BP4, SAMTOR,
RP11-700P18.2, CTBP2, PHF6, KATNA1, RP11-585F1.8, RPL3P13, ZSCAN1, ZNF550, AGPAT5, RP11-75A9.3, HAUS6, ZNF606, DCLRE1CP1, BTNL2, MATR3, ZNF701, EEF1B2P3, ZCCHC3, TRBJ2-6, ZNF518B, SPART, DBIP2, KIDINS220, PISD, RP11-203L2.3,
AP000349.1, AP000349.2, FUNDC2P4, RP11-419N10.5, AC079325.5, PDCD4, ZNF135, CDC14A, FAM199X, RP11-146F11.2, PRPF40A, BRD1, ZNF649, ZNF607, PPP1R12A, FAM218A, DHX15, ZNF805, NUP133, SPTY2D1, FBXO34, ZNF215, ZNF614, NOL10, RP11-51L5.2,
LDHAL6DP, ZNF721, AGK, ZGRF1, ZNF195, GBGT1, ZNF813, HMGA1P5, CBLL1, NUP107, EIF3D, RP11-26H16.4, SASS6, AC079741.2, RSBN1, JARID2, LDB1, OBI1, BCAS2P1, RP11-20O24.4, NUP54, CNN2P9, AC006026.1, ST13P13, KBTBD8,
MTREX, ZNF586, TBC1D20, ZNF404, CH17-124M20.1, ZNF644, ESX1, AC092610.12, ZNF137P, RP11-79D8.2, GFOD3P, DNAJB14, ATP11B, ZCCHC18, TMEM240, INTS6L, PITX3, PMAIP1, ZNF547, DNTTIP2, RP11-544A12.5, HAUS2, EIF4HP2, RP11-416A17.1, OSBPL8,
GTF3C3, R3HCC1L, DNAJB13, AC007279.2, SENP6, RPSAP61, RAC1P3, VRK1, EXOSC10, RP11-147K6.1, C8orf88, ZNF525, SLC39A10, GALC, PLK4, POLR3F, BCAT1, ZNF419, MED23, TASP1, RPS6, ZNF229, ZNF711, ZNF175, PSPC1,
MTND1P22, ZNF12, DNAI7, ITGA4, LIN28B, KRTAP5-5, UBR1, METTL9, PRDM11, DNASE2B, ZKSCAN2, ZNF879, G2E3, CPAP, NBAS, ADAMTS3, RP11-428P16.2, GALNT7, RP11-357K9.2, LIN9, NRAS, ADCY7, DNAJC6, INTS2, NKRF,
RP11-293A21.2, NEDD9, ASCC3, CTB-47B8.1, ATP5MC2P4, OR1F12P, C20orf202, SPATA32, ATP7A, C19orf18, ADAM10, RP11-3K24.3, ZNF420, AMD1, USP32P3, ZNF749, RP11-1070B7.2, CTC-340A15.1, MAP3K7, YRDC, RASA1, SLK, SCAF8, ZNF600, WDFY1,
ABRAXAS1, BRAFP1, ANKRD42, RPL23AP41, AMMECR1, CCNJ, RP11-351O1.3, UBC, OR52B3P, CARNMT1, BTRC, AC004381.6, ZNF730, CAB39, CABCOCO1, VTI1A, LCA5, SKA1, ARHGAP19, OVOL1, MEX3C, INPP5D, SPN, RBM44, NECAB1
